Organism: Aspergillus nidulans FGSC A4
Source: Gene Ontology annotations
Aspect: biological process
Evidence codes: IBA biological aspect of ancestor

Genes annotated directly (2):
- ANIA_00865 (methyltransferase): involved in, IBA
- ANIA_11151 (uncharacterized protein): involved in, IBA

GO term: carnosine metabolic process
The chemical reactions and pathways involving the dipeptide beta-alanyl-L-histidine (carnosine).
Identifier: GO:0035498
Synonyms: carnosine metabolism
Parent terms: is a amino acid metabolic process; is a carboxylic acid metabolic process
